Organism: Saccharomyces cerevisiae S288C
Source: Alliance of Genome Resources disease annotations
Evidence codes: IEA electronic annotation

Associated genes (21):
- CDC21 (thymidylate synthase): marker via orthology, IEA based on Tyms (Rno)
- FUS3 (mitogen-activated serine/threonine-protein kinase FUS3): marker via orthology, IEA based on MAPK1 (Hsa), MAPK3 (Hsa)
- GIS1 (histone demethylase GIS1): marker via orthology, IEA based on KDM4B (Hsa)
- HOG1 (mitogen-activated protein kinase HOG1): marker via orthology, IEA based on MAPK8 (Hsa)
- JHD2 (histone demethylase): implicated via orthology, IEA based on KDM5B (Hsa)
- KSS1 (mitogen-activated serine/threonine-protein kinase KSS1): marker via orthology, IEA based on MAPK1 (Hsa), MAPK3 (Hsa)
- MRE11 (MRX complex nuclease subunit): implicated via orthology, IEA based on MRE11 (Hsa)
- MRK1 (putative serine/threonine protein kinase MRK1): implicated via orthology, IEA based on GSK3B (Hsa) | marker via orthology, IEA based on GSK3B (Hsa)
- NAP1 (histone chaperone NAP1): marker via orthology, IEA based on NAP1L1 (Hsa)
- NOP13 (Nop13p): marker via orthology, IEA based on HNRNPA1 (Hsa)
- PMS1 (ATP-binding mismatch repair protein): implicated via orthology, IEA based on PMS2 (Hsa)
- POL2 (DNA polymerase epsilon catalytic subunit): implicated via orthology, IEA based on POLE (Hsa)
- POL3 (DNA-directed DNA polymerase delta POL3): implicated via orthology, IEA based on POLD1 (Hsa)
- RAD10 (DNA repair protein RAD10): implicated via orthology, IEA based on ERCC1 (Hsa)
- RIM11 (serine/threonine protein kinase RIM11): implicated via orthology, IEA based on GSK3B (Hsa) | marker via orthology, IEA based on GSK3B (Hsa)
- RLI1 (Fe-S cluster-binding ribosome biosynthesis protein): marker via orthology, IEA based on ABCE1 (Hsa)
- RPD3 (histone deacetylase RPD3): implicated via orthology, IEA based on HDAC2 (Hsa)
- RPH1 (Rph1p): marker via orthology, IEA based on KDM4B (Hsa)
- SMX3 (mRNA splicing protein SMX3): marker via orthology, IEA based on SNRPF (Hsa)
- SOD2 (superoxide dismutase SOD2): implicated via orthology, IEA based on SOD2 (Hsa)
- URA2 (bifunctional carbamoylphosphate synthetase/aspartate transcarbamylase): marker via orthology, IEA based on Cad (Rno)

Further genes annotated to more specific terms (184):
AAH1, ABF2, ACT1, ADE6, AGE1, AIM14, ALY1, ALY2, ANB1, AQY3, ARC35, ARP1, ARP2, ARP3, ATP1, ATP16, BCK1, BDF1, BDF2, BRF1, BUB1, BUD2, CAR1, CDC10, CDC14,
CDC15, CDC73, CIN8, CKI1, CLD1, COX2, CRM1, CSR2, CTA1, CTS2, CTT1, CYC8, CYS4, DBP1, DED1, DIT2, DNL4, DUN1, ECM18, ECM21, EFT1, EFT2, EKI1, ERS1, EUG1,
FKH1, FPS1, FRE5, FRE8, FRQ1, GAT1, GBP2, GCN2, GLT1, GPX1, GPX2, GSH1, GTT2, GZF3, HEM15, HMX1, HNT2, HOS1, HOS2, HRR25, HSC82, HSF1, HSP82, HXK1, HXK2,
HYP2, HYR1, ICT1, IPL1, IRA1, IRA2, KEX2, KIP3, LDB19, LST7, MAD3, MCD1, MDM35, MEC1, MET12, MET13, MGT1, MLC2, MLH1, MLH2, MLH3, MRL1, MSH2, MSH3, MSH6,
MSN5, MUP1, MYO1, NDC80, NGK1, NMA111, NOB1, NPL3, NTG1, NTG2, NUF2, NUP53, OSH2, PBS2, PDI1, PHO8, PLC1, PRE3, PTP1, PTP3, RAD1, RAD26, RAD3, RAD51, RAD52,
RAS1, RAS2, RDH54, RGS2, RHO1, RIM8, RIO1, RNR2, RNR4, RNY1, ROD1, ROG3, RPL40A, RPL40B, RPS0A, RPS0B, RSC1, RSC2, RSC8, SCH9, SET2, SFH1, SKO1, SMC2, SMF1,
SMF2, SMF3, SNF1, SNF5, SSA1, SSA2, SSA3, SSA4, SSE1, SSE2, SSL2, SSO1, SSO2, STE6, SWH1, SWI3, SWT21, TEL1, TEP1, TOR1, TOR2, TSA1, TSA2, TSC11, URA7,
URA8, UTP23, VPS73, VVS1, YKU80, YME1, YPK3, YPT1, YVC1

Disease: colonic disease
A intestinal disease located in the colon.
Identifier: DOID:5353
Synonyms: colon disorder; colonic diseases
Parent terms: is a intestinal disease
Child terms with annotated genes: colitis (30); intestinal pseudo-obstruction (7); megacolon (6); functional colonic disease (4); Colorectal Neoplasms (168)
